GO term: termination of G protein-coupled receptor signaling pathway
Species: Rattus norvegicus
Database: Gene Ontology annotations
Description: The signaling process in which G protein-coupled receptor signaling is brought to an end. For example, through the action of GTPase-activating proteins (GAPs) that act to accelerate hydrolysis of GTP to GDP on G-alpha proteins, thereby terminating the transduced signal.
Identifier: GO:0038032
Synonyms: termination of G-protein coupled receptor signaling pathway; termination of G-protein coupled receptor signalling pathway; termination of GPCR signaling pathway
Parent terms: is a termination of signal transduction; is a negative regulation of G protein-coupled receptor signaling pathway
Aspect: biological process
Evidence codes: IDA direct assay

Genes annotated directly (1):
- Rgs12 (regulator of G-protein signaling 12): involved in, IDA PMID:11130074
